Module: TBA (M201)
Species: Homo sapiens
Database: Blood transcription modules (Li and others, 2014)

Genes (18):
- TGM2 (transglutaminase 2)
- IL40 (interleukin 40)
- NFIA (nuclear factor I A)
- PDGFA (platelet derived growth factor subunit A)
- SLC14A1 (solute carrier family 14 member 1 (Kidd blood group))
- CDH1 (cadherin 1)
- MYH10 (myosin heavy chain 10)
- ABCG2 (ATP binding cassette subfamily G member 2 (JR blood group))
- AKAP19 (A-kinase anchoring protein 19)
- ABCC13 (ATP binding cassette subfamily C member 13 (pseudogene))
- TMOD1 (tropomodulin 1)
- TNXA /// TNXB
- TSPAN5 (tetraspanin 5)
- ANKH (ANKH inorganic pyrophosphate transport regulator)
- PAQR9 (progestin and adipoQ receptor family member 9)
- PBX1 (PBX homeobox 1)
- ARHGEF12 (Rho guanine nucleotide exchange factor 12)
- HEPACAM2 (HEPACAM family member 2)
